Transcription factor: yki (yorkie)
Species: Drosophila melanogaster
Database: TransmiR v3, literature

Activated microRNAs (1):
- dme-bantam: PMID 21238929, 24039600, 25790852
